# PMC12422825-aging-17-8-206293-s003.xlsx-i_MR_IP-Unnamed_5_NR3C2

Organism: Homo sapiens
Source: Harmonizome dataset Rummagene Transcription Factor Associations 2026
Set type: transcription factor
Association: gene-transcription factor associations from automated text-mining of biomedical literature
Measurement: association by text-mining

Genes (1455):
C1orf116, ABO, ITGA11, RPS10, IGFBP2, B4GALT1, TTR, PLIN3, CCL4, ANXA2, FDX2, CLEC3B, RAB27B, APOM, NPR1, BOC, CTRC, DHODH, PAPPA, EVI5, VNN1, F7, NPC2, CRHBP, NOS2,
CD14, SPINK2, CLU, DCN, CCL15, IGFBP1, ENO3, DDT, GAL, MARS1, ITPA, PIKFYVE, APOC1, RBPMS, NEDD4L, GP1BB, LAT, IFNLR1, ZBP1, C1R, OLFM4, GALNT5, PDCD6, SOD1, LPL,
IL10RB, CNTNAP2, PRAP1, STX8, SNED1, TP53INP1, CCL26, CCL27, MEGF11, NPTX2, CD300A, PDZD2, VSIR, MYOM3, IL1RN, C1orf56, FGF19, ELN, SPARCL1, TRAF3, HS1BP3, ANKMY2, BECN1, LGALS3BP, SLITRK6,
NPDC1, TWF2, PTPRM, TYRP1, ATP5F1D, BACH1, PRDX5, SLC51B, CD209, EPCAM, PECR, GBP6, PPL, BABAM1, FHIP2A, FDX1, PDLIM7, TNFSF8, AKR1C4, SPON1, IL12B, SNAP23, TIMP2, EPHA4, ELOB,
SELL, CSF1, CLEC4A, CXCL12, ERBB3, TSPAN15, ITGAL, GALNT3, RIPK4, BTN3A2, MYH4, GGH, CASP2, MFAP3, SUSD5, PDAP1, LILRA3, PNLIPRP2, ZNF174, LGMN, GHR, ATP1B1, CA3, F2R, LILRB4,
RANBP1, KDM3A, PLAUR, CCL3, GIPR, HMOX1, BCL2L15, C5, CEP170, RARRES2, JAM3, PDE5A, FABP6, METAP1D, CALY, CD55, ANK2, SPESP1, ERMAP, SKAP2, PENK, LRG1, ASS1, TGFBR1, FABP4,
LPP, SSC5D, PDZK1, GP5, IL5, SCPEP1, SMPDL3A, ENTPD6, PRSS8, F9, CDH17, ICAM4, PRKCQ, ITIH1, NFKB1, QSOX1, REG4, GLOD4, PALLD, AGT, USP8, CCL24, AIF1L, CALCOCO2, CTSL,
PRDX3, SULT2A1, GNPDA1, LRRC59, UHRF2, SERPINE2, QDPR, CKB, MEGF9, MPHOSPH8, VEGFD, IL17F, PAM, ISM2, STK4, TFPI, BNIP3L, LACTB2, CRLF1, C8B, SAMD9L, CTSD, PNLIP, PCOLCE, SEC31A,
PEPD, CDA, APOB, LZTFL1, PDE4D, USP47, IL3RA, PKD2, PGLYRP4, SH2D1A, TOP2B, DPP10, UBXN1, CA5A, CD70, IGFBP6, FLT3LG, ICAM1, BCAT1, LRRN1, RNASE3, CCL11, PRSS27, B3GNT7, ATRN,
BAG6, ANGPT1, IGHMBP2, NUDT15, IGDCC4, JCHAIN, BMP10, AMBN, PREB, ZCCHC8, CFB, RNF168, DNAJB6, PGF, RNASE4, ADAM12, PTX3, SART1, EDEM2, ACP1, STX7, UNC5D, CYP24A1, GRAP2, LBP,
LAMB1, LAP3, EIF5, SERPIND1, NELL2, VTI1A, PSIP1, PROCR, SPINT2, S100P, IRAK4, SNU13, GOPC, AMOT, CILP, CCL18, MYH9, TREML1, LAMA1, MED21, IL1R2, IL5RA, DDI2, SPRY2, GLA,
MYBPC1, TRIM21, CASP9, CXCL6, FOXO1, LYVE1, COCH, ATP1B3, C1QTNF1, MZB1, SLC39A5, DPP7, SERPINA1, COMT, RGS8, SCGN, AGER, ECM1, PRRT3, APCS, ADGRD1, ITGB2, AHSG, ST8SIA1, TNFSF11,
RAB37, PTN, CST3, FGA, GRHPR, ADRA2A, NADK, PPP1R9B, BCL2L11, GP1BA, THBS4, PRR5, C6orf58, A1BG, DTYMK, ANXA4, TPT1, CXCL1, CLEC5A, MCEMP1, GDF15, AAMDC, QPCT, BSG, FGF6,
PDGFA, CD79B, SIGLEC1, VIM, CELA3A, TYRO3, NBN, YOD1, IL2, ECHDC3, NT5C, CLEC4C, F11, CACNA1H, FGFR4, DPP4, GGCT, CLEC4G, RETN, IL19, NPHS1, HYAL1, CR1, NPL, C9,
PSMG3, SSC4D, NECAP2, PPBP, TNFSF13, F2, CEBPA, RALB, ROBO1, AHNAK2, TPK1, TIMP1, FABP1, AXIN1, MRC1, NRCAM, CDHR5, FABP3, DAPP1, IL36G, TPSAB1, GUSB, ART3, ATP6V1G2, SLAMF7,
SERPINA6, LILRB2, PMCH, CPTP, M6PR, VASP, IFNW1, NEXN, PAXX, FGFBP2, MAP1LC3B2, SEMA3F, COL3A1, SIL1, RAB11FIP3, PLTP, SSBP1, TINAGL1, UPB1, EPHB4, KYAT1, PSTPIP2, IL17C, EGF, CD200R1,
RCOR1, FBLN2, KYNU, KRT19, PRSS2, LAMP3, SGSH, SCGB2A2, MOCS2, ITIH3, CDSN, ANPEP, CLC, FUCA1, CEBPB, PCDH17, CEACAM8, CBS, OSCAR, SERPING1, CELSR2, NEDD9, BCR, NAGA, AHNAK,
B2M, GH1, NCK2, POSTN, MMP7, ASRGL1, TCL1B, ADAMTS1, TNFSF13B, CDON, EIF2AK3, IL18, GAPDH, SLITRK1, TNFRSF4, ADD1, PALM3, REXO2, CST1, ARHGAP45, ENAH, RAB39B, VSIG10L, CFD, CLIP2,
AMDHD2, MILR1, C1S, DENR, BMPER, DBH, FAM20A, CD248, CD160, HS6ST2, ADAM15, GHRL, MCFD2, SYTL4, TPSG1, SEMA7A, TNFSF10, TMED4, SPART, EGFR, IRAK1, CSF2RB, SMPD3, VEGFB, EHBP1,
CXADR, NFYA, SFRP4, CXCL8, COL9A1, AGRN, PYDC1, PTGDS, NAGK, NIT1, ADH4, ECHS1, C1QA, TIMM10, PGLYRP1, MYL1, LEP, NEB, LY6D, EEF1D, SELPLG, LRP11, TBCA, CSTB, SPINK8,
NIT2, APPL2, HNRNPK, GZMB, NME3, PTH1R, GUK1, RYR1, APOE, SHBG, DUOX2, EDN1, GAD2, PLXNB2, PI3, C1RL, FGF2, CSRP3, ADAMTS13, TP53BP1, PGR, VCAM1, FASLG, HSPB1, AMN,
SCRG1, CD48, TIPE2, SIGLEC10, CNP, IL33, VAMP5, FCRL2, SPINK4, BTD, ACOX1, YWHAQ, ASGR2, DIPK2B, PRDX2, ACADSB, DDA1, PTPN6, FOLH1, TREM2, ATP6V1G1, LY75, PGA4, PF4, CD2,
HEBP1, RECK, MTR, FRMD4B, ICAM5, CHRDL1, WASF1, CTSB, PYY, ARL2BP, MECR, ANXA1, PLCB1, LILRB1, COMMD1, PTGES2, SHD, CD276, BPIFB1, SCGB3A1, PSAP, BGLAP, SHMT1, ITIH4, CCN3,
IL4R, KIF22, NAGPA, ALCAM, FST, VWF, BAG4, FABP9, BLNK, GLRX5, SCN4B, SDC4, ACTN2, NUDC, ADH1B, ENPP7, CHAD, CANT1, PLPBP, CTSE, ENTPD5, ABCA2, LIFR, LDLR, TRAF3IP2,
PLA2G2A, FAP, TPM3, CBX2, CSPG4, ADAMTSL5, HSD11B1, OSM, GIP, ACYP1, FOXJ3, ADGRE2, FGF20, PDGFB, REPS1, SELP, ENOX2, HEXIM1, MLN, ARNT, EP300, CD93, PINLYP, EDAR, ADAMTS16,
LGALS3, THSD1, GCLM, TNNI3, ATP1B2, CTSO, PLA2G1B, POLR2A, IL21R, CD226, CLSTN2, NFATC3, LGALS4, LILRA5, ROBO4, CLTA, HSPA1A, THBD, CD58, FSTL3, CD59, FCGR2A, SHH, IL36R, ACTA2,
FGF16, GC, BCHE, SLAMF1, NPTXR, CCL22, EIF5A, WFIKKN2, CPA4, IL12RB2, BDNF, PTRHD1, PNPT1, DBNL, FCN1, PHYKPL, SUSD1, CR2, BMP6, CAT, PON1, ENG, CSF2, ADAMTS4, ANGPTL2,
TCOF1, PI16, TLR3, NRGN, SCRN1, CD2AP, KIT, CTSH, AK1, ASAH1, TGFBI, OPLAH, HRG, TRPV3, CXCL17, IL2RA, GLO1, RNF5, DCTPP1, OMD, TANK, IFNGR1, TNFRSF13C, AZU1, PROS1,
ENTR1, KLK7, CLEC7A, C3, DAAM1, DGKA, NOTCH3, DNAJA2, TMEM132A, SERPINA4, CFHR4, SBSN, APOL1, SCG3, DOK2, LTO1, SERPINA5, VAMP8, ACRV1, GLI2, CD84, HSBP1, GRK5, ST13, PRELP,
CCL7, CEMIP2, DDC, TALDO1, GET3, SEMA3G, GLRX, PARP1, F13B, PCBD1, NCAM1, CPA1, SCGB1A1, NHLRC3, SERPINA7, HYOU1, SFTPD, PROC, LIPF, IGF2BP3, CA4, MERTK, IL31RA, TRAF2, UMOD,
ENPP5, KLRD1, PIK3AP1, PRKAB1, PTPRZ1, RAP1A, SAA4, SNCA, SLURP1, TREH, DPT, CHI3L1, LCN2, S100A13, COQ7, DNAJB8, DFFA, OLR1, AGRP, CASQ2, HEG1, TPR, CD40LG, EXTL1, CHRDL2,
CBLIF, HCLS1, CA8, CD40, NFX1, STAB2, CEP164, WAS, CSNK1D, EHD3, NUDT10, HGF, VASH1, CRYZL1, PTPRB, TNN, NUP50, ITGB1BP2, ZP3, FXYD5, TTN, SAT1, GZMH, LCP1, HDAC8,
IL2RB, SKIC2, ADGRE5, GMFG, OXCT1, TGOLN2, CCNE1, CD200, NRTN, DBN1, COMP, PRG2, ICAM3, IL17A, CLEC12A, ECI2, PM20D1, CD7, F10, ARTN, CGREF1, IL6R, CCL14, LY9, PON3,
DNAJB2, MYL3, ZBTB17, GGACT, TGFA, PGD, GIMAP7, ITGB1, GRP, COL2A1, TSNAX, NOTCH1, CNPY2, GOT1, CXCL9, MTPN, POMC, VIT, CNDP1, PRR4, BID, RNASE1, IGFBP3, IGFBP7, CST6,
REG1B, ENPP6, CDH5, SRPK2, PCDH1, EIF2S2, FIS1, CTF1, CD6, TSHB, SERPINA12, SUMF1, DMD, RNF149, RILPL2, PZP, RNASET2, SCARF1, CD69, INHBB, BTN2A1, IGFL4, BNIP2, KLK3, CRIM1,
APOA1, EDIL3, HSD17B3, VIPR1, COPB2, FBP1, KHK, TSPYL1, STK11, MANSC4, THRAP3, RAB33A, NOP56, DAND5, YTHDF3, PTPRS, DNPH1, TXN, GMPR2, EIF4G1, C1QTNF9, MATN2, NPPC, ITGB6, IL33R,
HLA-E, CFP, DGKZ, MEGF10, SIGLEC7, XG, COL18A1, MNDA, IL32, DLK1, SNX5, CLEC4D, AKR7L, REG3A, DENND2B, IL15, PAGR1, TNFAIP8, TYMP, ESM1, TFF3, PPM1F, LTA, AXL, DDX4,
HIP1, GP2, INSR, UBE2Z, IL16, TP53I3, DDX39A, MB, FCN2, IFNG, GDF2, SOST, LHPP, TERF1, FCGR3B, MAMDC2, IGSF8, FN1, PRSS22, IDS, CLEC1A, CCN2, GM2A, AFM, ACSL1,
IL11, PPM1B, CEP112, PDIA3, MYDGF, AMY2B, KRT17, SDC1, ITGA2, TGM2, CFH, APOBR, SERPINI1, MSMB, NECTIN2, TNF, CPB1, ACHE, CES1, SPON2, FAM3C, NPHS2, GASK1A, PEAR1, CD80,
ADA, IL17D, CKAP4, PRG3, STX5, MUC2, CYTL1, SERPINB8, EFEMP1, NCR1, IL15RA, COL15A1, CD5L, CMC1, DAPK2, HPSE, SEL1L, RPL14, TNFSF12, GMPR, CORO1A, ADGRF5, PROK1, DCTD, EPHX2,
CEP43, THOP1, EPPK1, COL5A1, TCN1, PON2, C1QTNF5, NTRK2, MRPL24, HMGCL, WNT9A, PACS2, SYAP1, L3HYPDH, CDH1, SOD3, CSF1R, FGF12, IL10, ISM1, PRKD2, NECTIN1, NFASC, MRPS16, IL20RA,
ESAM, CHEK2, MST1, NAA10, RNASE10, CXCL10, ICAM2, BPIFA2, LRIG3, ASPN, AFAP1, TNFRSF11A, SPRED2, GPNMB, CD163, IL24, RNASE6, CNTN1, TGFB1, SERPINF2, FCAMR, IL18BP, TMED10, HK2, ORM1,
TSLP, LCAT, MANF, GZMA, SMOC2, PRTN3, TLR4, TIE1, FCAR, PNMA1, EIF4EBP1, HADH, RBM19, RELB, NFAT5, GSTM4, RTKN2, MXRA8, LMOD1, HLA-DRA, ITPR1, TFF2, IL10RA, TCN2, LEPR,
EDNRB, CCDC80, GCHFR, CTSC, DIABLO, PMM2, LATS1, MPIG6B, IL20RB, ALDH3A1, MGMT, CSH1, CSDE1, CPB2, HEPH, CFHR2, SCGB3A2, BRDT, COL4A1, ANGPTL4, CSF3R, FKBP1B, NME1, PPIB, PRCP,
TNFRSF14, IRAG2, CCL23, LILRA6, ITGA6, NFATC1, PAG1, MSTN, PTPN9, MAN1A2, LILRA4, IL7, TFRC, NPPB, CTLA4, TOR1AIP1, HIF1A, HMCN2, PSPN, SPP1, BHMT2, COL1A1, CD4, IL6, MKI67,
SCRIB, TNFRSF13B, CNST, NUMB, CRELD1, DNER, SIRPB1, MAN2B2, ATP2B4, WASL, AMY2A, RNF31, NID1, NOTCH2, RAB6A, SRPX, CRELD2, HBZ, GATD3, DKK3, PTP4A3, ADAM23, SERPINA3, KRT6C, HSDL2,
APOA2, F12, LILRB5, MCAM, TSC1, CD83, RBPMS2, ITM2A, PKD1, NCF2, CRYBB1, LSP1, ARHGEF12, RICTOR, DTD1, ST6GAL1, MAP2K6, PLXNA4, CCL17, NGFR, IL17RB, TCTN3, CFHR5, TEF, TNC,
RIDA, TOMM20, LGALS9, SERPINF1, SHISA5, MFAP5, ARB2A, CD244, SERPINE1, FUOM, JUN, LAMA4, COX6B1, PTPRC, REN, ENPEP, APOD, NRP1, ACAN, PLG, CCL28, ATP5IF1, ACP5, CASP3, IL18R1,
CRISP3, MEPE, CPOX, UROD, MET, IL13, PRKG1, FSHB, CCL20, CD46, ESR1, CHMP6, IGSF9, CLUL1, PKLR, MAPK9, PDGFRB, FGF5, PTPRF, LAMP1, ACE2, CA1, TGFBR3, HSPG2, NCLN,
ANGPTL1, IL36A, B3GAT3, GYS1, CELA2A, UGDH, DECR1, PILRB, XIAP, AOC3, ADAMTSL2, COL6A3, LGALS1, SNX15, MYO9B, ERVV-1, TBC1D5, ACE, SLC12A2, FCRL6, FETUB, CSF3, NDUFA5, CEACAM6, NXPE4,
ABRAXAS2, SIRPA, PLAT, CXCL14, CD36, OSMR, ADGRG2, GAMT, RPA2, IL6ST, TIA1, MYOM2, VEGFA, ADAMTSL4, STAT2, ANXA11, IL12RB1, TF, BMAL1, CEACAM21, MELTF, TPD52L2, SELE, CDH6, FADD,
DLL4, TNFRSF10C, REG1A, S100A11, CPQ, SERPINA11, MVK, LONP1, PDIA4, HMGCS1, GAS6, CCER2, C1QL2, LAIR1, SDK2, GNPDA2, AGXT, CCL5, NHERF1, NTF3, IL22RA1, DNAJC6, CA13, MMP10, FGF3,
MYBPC2, CRKL, MEP1B, AHCY, FAS, MFAP4, LTBR, FCRL1, EPHA1, PDGFRA, IGFBPL1, GSN, PTGR1, IL1A, CPXM2, RABEP1, IDO1, NFE2, TIMD4, LTBP2, ENPP2, LRCH4, SNX9, ICA1, NT5C3A,
ARL13B, TRIM5, IL1B, EPO, SERPINC1, CTSZ, AKAP12, HRC, CD22, CCL25, CHIT1, KITLG, CCL21, TLR1, CACYBP, ADA2, ADIPOQ, AOC1, BRD3, INPP5D, ACY3, KIF1C, FABP2, C1GALT1C1, FGL1,
RABGAP1L, GPR37, TIMP3, PPP1R2, LECT2, APOF, POF1B, SLC4A1, MTDH, SERPINB5, IGSF21, SIT1, MMUT, ANGPTL3, CCL16, UBQLN3, GSR, SEMA6C, MARCO, GIT1, EXOSC10, KLRF1, ACY1, LPA, DMP1,
RLN2, ROR1, GSTA1, KLKB1, ALPI, CHGA, IL4, CST7, CD3G, SELENOP, RAB10, MDH1, GPI, PLA2G4A, TPP1, PER3, BANK1, IL20, CDH2, CD72, BPIFB2, NXPH3, BLMH, CHL1, CXCL5,
APOA4, FCRL3, C7, HGFAC, PLXNB3, VASN, MBL2, PSMG4, SORT1, CRHR1, ITGBL1, CRTAC1, APLP1, YY1, GADD45GIP1, CLEC4M, CTBS, GBP2, PRKAR1A, DAG1, UBE2L6, TNFRSF11B, PGLYRP2, SIGLEC8, NUB1,
PCSK9, MGLL, CXCL3, IL31, MMP1, COLEC12, TSPAN1, VSTM2L, HPCAL1, CRX, C2, IKBKG, CFI, ANG, MYL4, SIRT1, FSTL1, THPO, ACTN4, CTHRC1, PADI2, CXCL16, CCL13, KLRB1, ERP29,
EIF4E, EGLN1, TNFRSF17, MMP15, PPIF

Study: PMC12422825
